4-Glutathionyl cyclophosphamide
Homo sapiens, Harmonizome dataset HMDB Metabolites of Enzymes

A peptide that has formula C17H30Cl2N5O8PS. (Chemical Entities of Biological Interest Ontology, CHEBI_1831)

Link: http://www.hmdb.ca/metabolites/HMDB60387
Set type: metabolite
Association: protein-metabolite associations by manual literature curation
Measurement: association by literature curation

Genes (19):
- GSTA5 (glutathione S-transferase alpha 5)
- GSTA1 (glutathione S-transferase alpha 1)
- GSTP1 (glutathione S-transferase pi 1)
- MGST1 (microsomal glutathione S-transferase 1)
- GSTM1 (glutathione S-transferase mu 1)
- MGST2 (microsomal glutathione S-transferase 2)
- GSTO2 (glutathione S-transferase omega 2)
- GSTO1 (glutathione S-transferase omega 1)
- GSTA4 (glutathione S-transferase alpha 4)
- GSTT1 (glutathione S-transferase theta 1)
- GSTT2B (glutathione S-transferase theta 2B)
- GSTM3 (glutathione S-transferase mu 3)
- MGST3 (microsomal glutathione S-transferase 3)
- GSTM4 (glutathione S-transferase mu 4)
- GSTK1 (glutathione S-transferase kappa 1)
- GSTA2 (glutathione S-transferase alpha 2)
- GSTA3 (glutathione S-transferase alpha 3)
- GSTM5 (glutathione S-transferase mu 5)
- GSTM2 (glutathione S-transferase mu 2)
